# LINC01638

Organism: Homo sapiens
Source: Enrichr library lncHUB lncRNA Co-Expression
Set type: genes whose expression correlates most with the named gene across public RNA-seq samples
Resource: https://amp.pharm.mssm.edu/lnchub/

Genes (100):
- ADAM12 (ADAM metallopeptidase domain 12)
- ADAMTS2 (ADAM metallopeptidase with thrombospondin type 1 motif 2)
- ADAMTS5 (ADAM metallopeptidase with thrombospondin type 1 motif 5)
- ANGPTL2 (angiopoietin like 2)
- AXL (AXL receptor tyrosine kinase)
- BCL6B (BCL6B transcription repressor)
- BDKRB1 (bradykinin receptor B1)
- BGN (biglycan)
- BMP1 (bone morphogenetic protein 1)
- C1QTNF5 (C1q and TNF related 5)
- C1R (complement C1r)
- C1S (complement C1s)
- C5orf46 (chromosome 5 open reading frame 46)
- CALB2 (calbindin 2)
- CALHM2 (calcium homeostasis modulator family member 2)
- CALHM5 (calcium homeostasis modulator family member 5)
- CAVIN1 (caveolae associated protein 1)
- CAVIN3 (caveolae associated protein 3)
- CCDC80 (coiled-coil domain containing 80)
- CD14 (CD14 molecule)
- CD248 (CD248 molecule)
- CDH11 (cadherin 11)
- CERCAM (cerebral endothelial cell adhesion molecule)
- CMKLR2 (chemerin chemokine-like receptor 2)
- CMTM3 (CKLF like MARVEL transmembrane domain containing 3)
- COL1A1 (collagen type I alpha 1 chain)
- COL1A2 (collagen type I alpha 2 chain)
- COL3A1 (collagen type III alpha 1 chain)
- COL5A1 (collagen type V alpha 1 chain)
- COL5A2 (collagen type V alpha 2 chain)
- COL6A1 (collagen type VI alpha 1 chain)
- COL6A2 (collagen type VI alpha 2 chain)
- COPZ2 (coat protein complex I subunit zeta 2)
- CTHRC1 (collagen triple helix repeat containing 1)
- DCN (decorin)
- EFEMP1 (EGF-like fibulin extracellular matrix protein 1)
- EFEMP2 (EGF-like fibulin extracellular matrix protein 2)
- EHD2 (EH domain containing 2)
- EMP3 (epithelial membrane protein 3 (MAM blood group))
- FAP (fibroblast activation protein alpha)
- FBN1 (fibrillin 1)
- FKBP7 (FKBP prolyl isomerase 7)
- FOLR2 (folate receptor beta)
- FSTL1 (follistatin like 1)
- FSTL3 (follistatin like 3)
- GAS1 (growth arrest specific 1)
- GFPT2 (glutamine--fructose-6-phosphate transaminase 2)
- GPC6 (glypican 6)
- GPX8 (glutathione peroxidase 8 (putative))
- GXYLT2 (glucoside xylosyltransferase 2)
- HAS1 (hyaluronan synthase 1)
- HHIPL1 (HHIP like 1)
- HIC1 (HIC ZBTB transcriptional repressor 1)
- HSPA12B (heat shock protein family A (Hsp70) member 12B)
- HTRA1 (HtrA serine peptidase 1)
- HTRA3 (HtrA serine peptidase 3)
- IKBIP (IKBKB interacting protein)
- ITGA11 (integrin subunit alpha 11)
- JDP2 (Jun dimerization protein 2)
- LAMA4 (laminin subunit alpha 4)
- LDLRAD2 (low density lipoprotein receptor class A domain containing 2)
- LGALS1 (galectin 1)
- LOX (lysyl oxidase)
- LOXL1 (lysyl oxidase like 1)
- LOXL2 (lysyl oxidase like 2)
- LRRC32 (leucine rich repeat containing 32)
- MEDAG (mesenteric estrogen dependent adipogenesis)
- MMP23B (matrix metallopeptidase 23B)
- MRC2 (mannose receptor C-type 2)
- MS4A4A (membrane spanning 4-domains A4A)
- MXRA5 (matrix remodeling associated 5)
- MXRA8 (matrix remodeling associated 8)
- NGF (nerve growth factor)
- NNMT (nicotinamide N-methyltransferase)
- OLFML1 (olfactomedin like 1)
- OLFML2B (olfactomedin like 2B)
- P3H1 (prolyl 3-hydroxylase 1)
- P4HA3 (prolyl 4-hydroxylase subunit alpha 3)
- PCDH12 (protocadherin 12)
- PCOLCE (procollagen C-endopeptidase enhancer)
- PDGFRB (platelet derived growth factor receptor beta)
- PODN (podocan)
- PROCR (protein C receptor)
- PTGIS (prostaglandin I2 synthase)
- RAB3IL1 (RAB3A interacting protein like 1)
- RCN3 (reticulocalbin 3)
- RECK (reversion inducing cysteine rich protein with kazal motifs)
- SCARF2 (scavenger receptor class F member 2)
- SERPINH1 (serpin family H member 1)
- SLC12A8 (solute carrier family 12 member 8)
- SPARC (secreted protein acidic and cysteine rich)
- SYDE1 (synapse defective Rho GTPase activating protein 1)
- TBC1D2B (TBC1 domain family member 2B)
- TEX29 (testis expressed 29)
- TGFBI (transforming growth factor beta induced)
- THBS2 (thrombospondin 2)
- THY1 (Thy-1 cell surface antigen)
- TICAM2 (TIR domain containing adaptor molecule 2)
- TIMP1 (TIMP metallopeptidase inhibitor 1)
- UPK3B (uroplakin 3B)
